negative regulation of T cell differentiation (GO:0045581)
Mus musculus, miEAA, GO Annotations indirect mature

microRNAs (5):
- mmu-miR-301b-3p
- mmu-miR-7b-5p
- mmu-miR-19b-3p
- mmu-miR-9-5p
- mmu-miR-26a-5p
